# internal peptidyl-lysine acetylation

Organism: Danio rerio
Source: Gene Ontology annotations
Aspect: biological process
Evidence codes: ISS sequence or structural similarity

The addition of an acetyl group to a non-terminal lysine residue in a protein.

Genes annotated directly (2):
- bag6l (BCL2 associated athanogene 6, like): involved in, ISS
- kat2a (lysine acetyltransferase 2A): involved in, ISS

Further genes annotated to more specific terms (1):
atat1

Identifier: GO:0018393
Parent terms: is a internal protein amino acid acetylation; is a peptidyl-lysine acetylation
Child terms with annotated genes: alpha-tubulin acetylation (1)
